Organism: Homo sapiens
Source: Enrichr library ARCHS4 TFs Coexp
Set type: genes whose expression correlates most with the named gene across public RNA-seq samples
Resource: http://amp.pharm.mssm.edu/archs4

Genes (299):
MTRNR2L1, COBLL1, AHCTF1, FRK, TBC1D8, OGT, FTO, NOTCH2NLA, ADAMTSL3, AP000769.1, MPRIP, INTS3, ASTN2, LNPEP, SETD5, HECTD1, FARP1, FAT1, ARFGEF1, RRBP1, REL, HERC1, AHR, XRN1, HTT,
ZFYVE26, AHNAK, IQGAP1, HERC2, KAT6A, KDM2A, PURA, SPTAN1, PDPK1, VPS13A, BDP1, ARHGEF11, ARHGEF12, AKAP13, RP11-124L9.2, MTCL2, IGF2R, FNDC3B, ZNF37A, DICER1, ACIN1, TBCEL, FAM241A, UHMK1, HIPK2,
USP24, RALGAPA1, CFLAR, PURB, AGO2, PRDM2, TJP1, USF3, DNAJC10, PHF12, GOLGB1, ESYT2, AFF4, NUP98, ZSWIM8, NPIPB5, ANKRD17, POLR2A, ATM, USP53, FAM13B, KMT2C, RREB1, CLASP1, CTNND1,
KMT2D, ATXN3, NIPBL, SLK, UBR4, VPS13D, ROCK2, HELZ, ZKSCAN8, NCOA2, SMARCA2, MTRNR2L8, SETD2, NEDD4, TAB3, TAF1, MAML2, MBNL2, SLMAP, PSME4, SFT2D2, BLOC1S6, DYRK1A, HELB, SMCHD1,
RALGAPB, STRN, SH3PXD2A, FAM228B, CDK13, KIF13A, MED13L, FSIP2, CDK12, ARID1B, SETX, UBN2, RORA, VPS13B, TGOLN2, TEP1, CHD2, ELK4, CICP14, HIVEP1, DOCK5, TANC1, TANC2, CREBBP, TRRAP,
GATAD2B, DMXL1, MORC4, PIK3C2A, WDPCP, SZT2, NLK, KANSL1, MYO9A, ITPR2, OTUD4, ITSN2, EPB41L2, RANBP2, SUPT6H, MED13, UBR5, MECP2, PICALM, WASH5P, FOXK1, DENND4C, SEC16A, TAOK1, EPG5,
SPEN, KIAA1671, EP300, GSK3B, SYNE3, DDX6, ARHGAP26, DDX17, TRIO, SMG1P1, SPG11, HOOK3, AGO3, ZNF609, SP1, KYNU, RNF169, DYNC1H1, DOCK9, DST, KIAA1328, MYCBP2, HLA-DQA1, CLIP1, PIK3R1,
ITPRID2, ZNF264, KCNB1, LENG8, POLR2J3, UGGT1, HUWE1, ATG2B, EIF2AK2, HAPSTR1, NSD1, AFF1, CNOT1, ADAM32, IL6ST, EP400, PATL1, TRAPPC10, NUMA1, CREB3L2, BLTP1, ZBED6, TMOD3, LMTK2, PEAK1,
SP100, ARAP2, RBM33, NOTCH2, JMJD1C, ZZEF1, LRBA, ATP11A, MON2, WDR26, HECTD4, DMXL2, ARHGAP35, NR2C2, SRCAP, ASXL2, SLC9A7, ATXN7, RP11-274B21.1, PIKFYVE, GABRB2, BAZ2A, MICAL3, TACC1, LIMD1,
AKAP11, WDFY3, NHSL2, MRTFB, ASH1L, SPTBN1, REV3L, ERBIN, KDM7A, ZFP91, SIPA1L1, ATXN1, AAK1, PTPRM, MAVS, BMPR2, VPS13C, SIK3, NUFIP2, STARD9, MYSM1, WNK1, USP34, LPP, ATP11B,
PCSK7, MAP3K2, ASXL1, ZC3H11A, BIRC6, DNAH1, SYNE2, SMG1P3, CRYBG3, UTRN, SECISBP2L, HIVEP2, CHD8, CCDC125, TRIM56, ZNF407, SEC14L1, B4GALNT2, BRAF, RPAP2, SULT1B1, PCNX1, SLC5A3, PHACTR2P1, MBNL1,
ARFGEF2, DIDO1, PTPRJ, DGKH, SLC38A2, TRIP12, MARF1, TBX3, KMT2A, YLPM1, NCOR1, REPS2, SYNE1, PRRC2C, POGZ, MACF1, PRR14L, MIPOL1, DNHD1, PHC3, ZBTB37, ATP9B, SRRM2, PARP14

Gene set: NFAT5 human tf ARCHS4 coexpression
